CTC-518P12.6
Homo sapiens, miEAA, NPInter mature

microRNAs (5):
hsa-miR-876-5p, hsa-miR-125a-3p, hsa-miR-125b-5p, hsa-miR-4319, hsa-miR-3167
